# intellectual disability

Organism: Caenorhabditis elegans
Source: Alliance of Genome Resources disease annotations
Further genes annotated only to more specific terms: 558
Evidence codes: IEA electronic annotation; IMP mutant phenotype

A specific developmental disorder that involves significant limitations both in mental functioning and in adaptive behavior such as communicating, taking care of him or herself, and social skills.

Associated genes (159):
- abt-2: implicated via orthology, IEA based on ABCA2 (Hsa)
- acs-17: implicated via orthology, IEA based on ACSL4 (Hsa)
- acs-4: implicated via orthology, IEA based on ACSL4 (Hsa)
- act-1: implicated via orthology, IEA based on ACT1 (Sce)
- act-2: implicated via orthology, IEA based on ACT1 (Sce)
- act-4: implicated via orthology, IEA based on ACT1 (Sce)
- act-5: implicated via orthology, IEA based on ACT1 (Sce)
- asd-1: implicated via orthology, IEA based on Rbfox1 (Dme)
- atic-1: implicated via orthology, IEA based on ATIC (Hsa)
- B0024.11: implicated via orthology, IEA based on PUS7 (Sce)
- bcl-11: implicated via orthology, IEA based on BCL11A (Hsa), BCL11B (Hsa)
- C35A11.4: implicated via orthology, IEA based on SLC2A1 (Hsa)
- C37A2.8: implicated via orthology, IEA based on CCDC174 (Hsa)
- cap-1: implicated via orthology, IEA based on Capza2 (Mmu)
- ccct-1 (Coiled-coil and C2 domain-containing protein 1-like): implicated via orthology, IEA based on CC2D1A (Hsa)
- ccnk-1: implicated via orthology, IEA based on CCNK (Hsa)
- cct-1: implicated via orthology, IEA based on TCP1 (Hsa)
- cdc-42: implicated via orthology, IEA based on CDC42 (Hsa)
- cdc-48.3: implicated via orthology, IEA based on AFG2A (Hsa)
- cdk-12 (Cyclin-dependent kinase 12): implicated via orthology, IEA based on CDK13 (Hsa)
- cdk-8: implicated via orthology, IEA based on CDK8 (Hsa)
- ced-5: implicated via orthology, IEA based on DOCK3 (Hsa)
- cgh-1: implicated via orthology, IEA based on DDX6 (Hsa)
- cka-1: implicated via orthology, IEA based on CHKB (Hsa)
- cka-2: implicated via orthology, IEA based on CHKB (Hsa)
- ckb-1: implicated via orthology, IEA based on CHKB (Hsa)
- ckb-2: implicated via orthology, IEA based on CHKB (Hsa)
- ckb-3: implicated via orthology, IEA based on CHKB (Hsa)
- ckb-4: implicated via orthology, IEA based on CHKB (Hsa)
- clp-1: implicated via orthology, IEA based on CalpA (Dme)
- clp-3: implicated via orthology, IEA based on CalpA (Dme)
- clp-4: implicated via orthology, IEA based on CalpA (Dme)
- clp-6: implicated via orthology, IEA based on CalpA (Dme)
- clp-7: implicated via orthology, IEA based on CalpA (Dme)
- cogc-6: implicated via orthology, IEA based on COG6 (Hsa)
- com-1: implicated via orthology, IEA based on RBBP8 (Hsa)
- crn-4: implicated via orthology, IEA based on ERI1 (Hsa)
- cul-4: implicated via orthology, IEA based on Cul4b (Mmu)
- D1007.15 (Cation-transporting P-type ATPase C-terminal domain-containing protein;Cation_ATPase_C domain-containing protein): implicated via orthology, IEA based on TMEM94 (Hsa)
- dcp-66: implicated via orthology, IEA based on simj (Dme)
- dcs-1: implicated via orthology, IEA based on DCPS (Hsa)
- din-1: implicated via orthology, IEA based on SPEN (Hsa)
- dlg-1: implicated via orthology, IEA based on DLG3 (Hsa)
- dpy-22: implicated via orthology, IEA based on MED12 (Hsa)
- dve-1: implicated via orthology, IEA based on SATB1 (Hsa)
- dys-1: implicated via orthology, IEA based on DMD (Hsa)
- eel-1: implicated via orthology, IEA based on HUWE1 (Hsa)
- egl-13: implicated via orthology, IEA based on SOX6 (Hsa)
- egl-15: implicated via orthology, IEA based on FGFR1 (Hsa), FGFR2 (Hsa)
- egl-2: implicated via orthology, IEA based on KCNH1 (Hsa)
- egl-21: implicated via orthology, IEA based on CPE (Hsa)
- eif-4A3: implicated via orthology, IEA based on EIF4A3 (Hsa)
- elpc-2: implicated via orthology, IEA based on Elp2 (Mmu)
- eri-1: implicated via orthology, IEA based on ERI1 (Hsa)
- F13B12.2: implicated via orthology, IEA based on SLC2A1 (Hsa)
- F16A11.1: implicated via orthology, IEA based on RSPRY1 (Hsa)
- F33D11.10: implicated via orthology, IEA based on EIF4A3 (Hsa)
- F49E8.8: implicated via orthology, IEA based on PIGF (Hsa)
- F53H8.3: implicated via orthology, IEA based on SLC2A1 (Hsa)
- fdgt-1: implicated via orthology, IEA based on SLC2A1 (Hsa)
- fox-1: implicated via orthology, IEA based on Rbfox1 (Dme)
- ftt-2: implicated via orthology, IEA based on 14-3-3ζ (Dme)
- gdi-1: implicated via orthology, IEA based on GDI1 (Hsa)
- gon-4: implicated via orthology, IEA based on gon4la (Dre)
- gpi-1: implicated via orthology, IEA based on GPI (Hsa)
- hil-3: implicated via orthology, IEA based on H1-4 (Hsa)
- hil-4: implicated via orthology, IEA based on H1-4 (Hsa)
- hil-5 (Histone H1.5): implicated via orthology, IEA based on H1-4 (Hsa)
- hil-6: implicated via orthology, IEA based on H1-4 (Hsa)
- hlh-30: implicated via orthology, IEA based on TFE3 (Hsa)
- hpo-29: implicated via orthology, IEA based on NAT1 (Sce)
- hrpk-1 (Heterogeneous nuclear ribonucleoprotein K homolog): implicated via orthology, IEA based on HNRNPK (Hsa)
- hst-1: implicated via orthology, IEA based on sfl (Dme)
- iars-1: implicated via orthology, IEA based on IARS1 (Hsa)
- inpp-1: implicated via orthology, IEA based on INPP5E (Hsa)
- irk-1: implicated via orthology, IEA based on KCNJ6 (Hsa)
- irk-2: implicated via orthology, IEA based on KCNJ6 (Hsa)
- irk-3: implicated via orthology, IEA based on KCNJ6 (Hsa)
- irx-1: implicated via orthology, IEA based on IRX5 (Hsa)
- itsn-1: implicated via orthology, IEA based on Dap160 (Dme)
- K08F9.1: implicated via orthology, IEA based on SLC2A1 (Hsa)
- kdin-1: implicated via orthology, IEA based on KIDINS220 (Hsa)
- kin-10: implicated via orthology, IEA based on CSNK2B (Hsa)
- kin-18: implicated via orthology, IEA based on TAOK1 (Hsa)
- kin-3: implicated via orthology, IEA based on CSNK2A1 (Hsa)
- let-363: implicated via orthology, IEA based on MTOR (Hsa)
- let-504: implicated via orthology, IEA based on NKAP (Hsa)
- let-526: implicated via orthology, IEA based on ARID1B (Hsa), Arid1b (Mmu)
- let-60 (Ras protein let-60): implicated via orthology, IEA based on KRAS (Hsa)
- let-756: implicated via orthology, IEA based on Fgf13 (Mmu)
- lin-18: implicated via orthology, IEA based on drl (Dme)
- lin-35: implicated, IMP (n745) PMID:15328017; IMP PMID:15328017
- lin-49: implicated via orthology, IEA based on BRPF1 (Hsa)
- mbk-1: implicated, IMP PMID:12618396 | implicated via orthology, IEA based on DYRK1A (Hsa)
- mcm-3AP: implicated via orthology, IEA based on MCM3AP (Hsa)
- mef-2: implicated, IMP PMID:22859820
- mes-6 (Polycomb protein mes-6): implicated via orthology, IEA based on EED (Hsa)
- met-1: implicated via orthology, IEA based on NSD2 (Hsa), SETD2 (Hsa)
- mks-5 (Protein fantom): implicated via orthology, IEA based on RPGRIP1L (Hsa)
- mks-6: implicated via orthology, IEA based on CC2D2A (Hsa)
- mys-2: implicated via orthology, IEA based on KAT8 (Hsa)
- ndx-4: implicated via orthology, IEA based on NUDT2 (Hsa)
- nfi-1: implicated via orthology, IEA based on NFIB (Hsa)
- nhr-23 (Nuclear hormone receptor family member nhr-23): implicated via orthology, IEA based on RORA (Hsa)
- nhr-6: implicated via orthology, IEA based on NR4A2 (Hsa)
- nmgp-1: implicated via orthology, IEA based on M6 (Dme)
- nmr-2: implicated via orthology, IEA based on GRIN2A (Hsa)
- nono-1: implicated via orthology, IEA based on NONO (Hsa)
- nstp-4 (UDP-N-acetylglucosamine/UDP-N-acetylgalactosaminetransporter nstp-4): implicated via orthology, IEA based on SLC35A3 (Hsa)
- ntl-2.1: implicated via orthology, IEA based on CNOT2 (Hsa)
- ntl-3: implicated via orthology, IEA based on CNOT3 (Hsa)
- otub-3: implicated via orthology, IEA based on OTUD6B (Hsa)
- pah-1: implicated via orthology, IEA based on PAH (Hsa)
- pak-1 (Serine/threonine-protein kinase pak-1): implicated via orthology, IEA based on PAK1 (Hsa)
- par-5: implicated via orthology, IEA based on 14-3-3ζ (Dme)
- pat-2 (Integrin alpha pat-2): implicated via orthology, IEA based on if (Dme)
- pbs-6: implicated via orthology, IEA based on psmb1 (Dre)
- pdzd-8: implicated via orthology, IEA based on PDZD8 (Hsa)
- pix-1: implicated via orthology, IEA based on ARHGEF6 (Hsa)
- ppm-1.D: implicated via orthology, IEA based on PPM1D (Hsa)
- pqbp-1.1: implicated via orthology, IEA based on PQBP1 (Hsa)
- prmt-7: implicated via orthology, IEA based on PRMT7 (Hsa)
- R06F6.8: implicated via orthology, IEA based on RIC1 (Hsa)
- R09B5.11: implicated via orthology, IEA based on SLC2A1 (Hsa)
- ral-1: implicated via orthology, IEA based on RALA (Hsa)
- rbr-2: implicated via orthology, IEA based on Kdm5 (Dme)
- ref-2: implicated via orthology, IEA based on ZIC1 (Hsa)
- row-1 (C2H2-type domain-containing protein): implicated via orthology, IEA based on row (Dme)
- rpt-5: implicated via orthology, IEA based on PSMC3 (Hsa)
- rskn-1: implicated via orthology, IEA based on RPS6KA3 (Hsa)
- rtel-1: implicated via orthology, IEA based on RTEL1 (Hsa)
- sars-1: implicated via orthology, IEA based on SARS1 (Hsa)
- scpr-1: implicated via orthology, IEA based on SCAPER (Hsa)
- sec-12: implicated via orthology, IEA based on SEC12 (Sce)
- set-2 (Histone-lysine N-methyltransferase set-2): implicated via orthology, IEA based on SETD1B (Hsa)
- siah-1: implicated via orthology, IEA based on SIAH1 (Hsa)
- sma-4: implicated via orthology, IEA based on SMAD4 (Hsa)
- sma-9: implicated via orthology, IEA based on Hivep2 (Mmu)
- smc-3: implicated via orthology, IEA based on SMC3 (Hsa)
- sut-2: implicated via orthology, IEA based on Nab2 (Dme)
- svh-1: implicated via orthology, IEA based on PRSS12 (Hsa)
- swsn-6: implicated via orthology, IEA based on ACTL6B (Hsa)
- T04C9.1: implicated via orthology, IEA based on OPHN1 (Hsa)
- T22C1.1: implicated via orthology, IEA based on UBR7 (Hsa)
- taf-6.1 (TAF (TBP-associated transcription factor) family;TAF6 C-terminal HEAT repeat domain-containing protein;Transcription initiation factor TFIID subunit 6): implicated via orthology, IEA based on TAF6 (Hsa)
- trmt-10A: implicated via orthology, IEA based on TRM10 (Sce)
- trpp-9: implicated via orthology, IEA based on Trappc9 (Mmu)
- try-4: implicated via orthology, IEA based on HPN (Hsa)
- ttx-7: implicated via orthology, IEA based on IMPA1 (Hsa)
- ubr-4: implicated via orthology, IEA based on poe (Dme)
- unc-44: implicated via orthology, IEA based on Ank2 (Dme)
- unc-62: implicated via orthology, IEA based on MEIS2 (Hsa)
- unc-70: implicated via orthology, IEA based on SPTBN1 (Hsa)
- vha-1: implicated via orthology, IEA based on VMA3 (Sce)
- vha-2: implicated via orthology, IEA based on VMA3 (Sce)
- wah-1: implicated via orthology, IEA based on AIFM1 (Hsa)
- wdr-62: implicated via orthology, IEA based on WDR62 (Hsa)
- xnp-1: implicated, IMP PMID:15328017; IMP (fd2) PMID:15328017; IMP (tm678) PMID:15649460; 1 more | implicated via orthology, IEA based on ATRX (Hsa)
- Y82E9BR.18: implicated via orthology, IEA based on NEMF (Hsa)

Identifier: DOID:1059
Synonyms: idiocy; intellectual deficiency; INTELLECTUAL DEVELOPMENTAL DISORDER; Intellectual Development Disorder; intellectual development disorders; Intellectual Disabilities
Parent terms: is a specific developmental disorder; is a Neurobehavioral Manifestations; is a Neurodevelopmental Disorders
Child terms with annotated genes: muscular dystrophy-dystroglycanopathy type B1 (17); Birk-Barel syndrome (2); deafness-dystonia-optic neuronopathy syndrome (2); Kahrizi syndrome (1); temtamy preaxial brachydactyly syndrome (1); syndromic intellectual disability (105); non-syndromic intellectual disability (25); spastic ataxia (12); cerebellar ataxia, impaired intellectual development, and dysequilibrium syndrome (11); nonprogressive cerebellar ataxia with mental retardation (1); Baraitser-Winter syndrome (4); Warburg micro syndrome (4); Van Maldergem syndrome (1); MASA syndrome (3); Ohdo syndrome (1); autosomal dominant intellectual developmental disorder (126); autosomal recessive intellectual developmental disorder (96); hypoparathyroidism-retardation-dysmorphism syndrome (2); microcephaly with or without chorioretinopathy, lymphedema, or mental retardation (1); chromosome 15q11.2 deletion syndrome (1); chromosome 15q13.3 microdeletion syndrome (4); chromosome 15q24 deletion syndrome (1); chromosome 3q29 microdeletion syndrome (10); SATB2-associated syndrome (1); EAST syndrome (3); Mowat-Wilson syndrome (1); Pitt-Hopkins syndrome (3); Ritscher-Schinzel syndrome 2 (1); dicarboxylic aminoaciduria (1); cerebral cavernous malformation 3 (1); Brunner syndrome (1); ZTTK syndrome (1); CASGID syndrome (3); proximal renal tubular acidosis-ocular anomaly syndrome (1); autosomal recessive cutis laxa type III (2); brachycephaly, trichomegaly, and developmental delay (1); Yoon-Bellen neurodevelopmental syndrome (1); Parkinson's disease 25 (1); chromosome 16p11.2 deletion syndrome, 593-kb (37); autosomal recessive spinocerebellar ataxia 12 (6); multiple congenital anomalies-hypotonia-seizures syndrome 3 (1); mandibulofacial dysostosis, Guion-Almeida type (1); congenital muscular dystrophy with cataracts and intellectual disability (1); Kleefstra syndrome (2); mosaic variegated aneuploidy syndrome (3); cerebellofaciodental syndrome (1); cerebrooculofacioskeletal syndrome 2 (1); cerebrooculofacioskeletal syndrome 4 (1); AMED syndrome (1); Lodder-Merla syndrome type 1 with impaired intellectual development and cardiac arrhythmia (1); frontonasal dysplasia 3 (2); craniofacial dysmorphism, skeletal anomalies, and mental retardation syndrome (2); Harel-Yoon syndrome (1); Vissers-Bodmer syndrome (1); Nicolaides-Baraitser syndrome (1); blepharophimosis-impaired intellectual development syndrome (1); isolated cleft palate (1); autosomal recessive limb-girdle muscular dystrophy type 2P (2); muscular dystrophy-dystroglycanopathy type B6 (1); Joubert syndrome 14 (1)
